# malignant granular cell myoblastoma

Organism: Homo sapiens
Source: Harmonizome dataset DISEASES Text-mining Gene-Disease Association Evidence Scores
Set type: disease
Association: gene-disease associations from automated text-mining of biomedical literature
Measurement: association by text-mining

Genes (16):
ENO2, CD68, MIB1, B3GAT1, DES, MAG, KITLG, CD83, TPM1, GZMB, TP53, MET, PIK3C2A, GFAP, MB, AVP
